negative regulation of myeloid dendritic cell activation (GO:0030886)
Homo sapiens, miEAA, GO Annotations indirect mature

microRNAs (30):
hsa-miR-1251-3p, hsa-miR-1273h-5p, hsa-miR-149-3p, hsa-miR-1825, hsa-miR-1827, hsa-miR-302c-3p, hsa-miR-30b-3p, hsa-miR-30c-1-3p, hsa-miR-30c-2-3p, hsa-miR-3122, hsa-miR-3689a-3p, hsa-miR-3689b-3p, hsa-miR-3689c, hsa-miR-3913-5p, hsa-miR-450a-1-3p, hsa-miR-4728-5p, hsa-miR-520f-3p, hsa-miR-6089, hsa-miR-6513-5p, hsa-miR-6779-5p, hsa-miR-6780a-5p, hsa-miR-6785-5p, hsa-miR-6788-5p, hsa-miR-6799-5p, hsa-miR-6808-5p,
hsa-miR-6883-5p, hsa-miR-6893-5p, hsa-miR-7106-5p, hsa-miR-887-5p, hsa-miR-940
